Regulator (lncRNA or gene): PNCTR
Species: Homo sapiens
Database: LncTarD

Negatively regulated targets (1):
- PTBP1 (polypyrimidine tract binding protein 1): Cancer, alternative splicing, cell survival(+); PMID 30318443
